# short femur

Organism: Mus musculus (genes given as human orthologs)
Source: Harmonizome dataset MPO Gene-Phenotype Associations
Set type: phenotype
Association: gene-phenotype associations from phenotyping studies of knockout mice
Measurement: association by various assays depending on phenotype

An abnormal shortening of the femur. (Human Phenotype Ontology, HP_0003097)

Genes (80):
ACAN, ANKH, BGN, BMP5, CHPF, CLEC2D, COL10A1, COL12A1, COL1A1, COL2A1, COMP, CSGALNACT1, DMP1, DRD2, DYM, EGR2, ESR1, EVC, EVC2, FGF23, FGF9, FGFR3, GDF5, GGT1, GHR,
GHRHR, GLI2, GLI3, GNAS, GPER1, HELLS, HOXC10, HSPG2, IBSP, IDUA, IFT172, IGFALS, IL10, IL6ST, INPP4B, INPP5D, IRS1, ITGA10, JDP2, KL, LEP, LEPR, LRRK1, MC3R, MIR140,
MMP13, MMP9, MSTN, MSX2, NABP2, NOS3, NPR2, OSTM1, PAPPA2, PHEX, PHOSPHO1, PIP4K2B, PITX1, POSTN, PRKG2, PTHLH, PTPN11, PTPN2, ROR2, RPL38, SLC13A1, SLC39A14, SMPD3, TBX15, TBX4,
THRB, TRAF6, TWSG1, VDR, VKORC1

Link: http://www.informatics.jax.org/searches/Phat.cgi?id=MP:0003109
